# neurodegeneration with ataxia, dystonia, and gaze palsy, childhood-onset

Organism: Rattus norvegicus
Source: Alliance of Genome Resources disease annotations
Evidence codes: IEA electronic annotation

A neurodegenerative disease that is characterized by onset of gait ataxia, cognitive decline, and gaze palsy in the first or second decades and that has material basis in homozygous mutation in the SQSTM1 gene on chromosome 5q35.

Associated genes (1):
- Sqstm1 (sequestosome 1): implicated via orthology, IEA based on SQSTM1 (Hsa), ref(2)P (Dme)

Identifier: DOID:0081364
Synonyms: NADGP
Parent terms: is a neurodegenerative disease
